# response to fibroblast growth factor

Organism: Rattus norvegicus
Source: Gene Ontology annotations
Aspect: biological process
Evidence codes: IDA direct assay; IEA electronic annotation; IEP expression pattern; ISO sequence orthology

Any process that results in a change in state or activity of a cell or an organism (in terms of movement, secretion, enzyme production, gene expression, etc.) as a result of a fibroblast growth factor stimulus.

Genes annotated directly (13):
- Kcnc1 (potassium voltage-gated channel subfamily C member 1): involved in, IEP PMID:9526005
- Npr2 (natriuretic peptide receptor 2): involved in, ISO
- Rhod (ras homolog family member D): acts upstream of or within, ISO
- Casr (calcium-sensing receptor): involved in, IEP PMID:20431039
- Elk1 (ETS transcription factor ELK1): involved in, IDA PMID:17156131
- Tnc (tenascin C): involved in, IEP PMID:12060805
- Pth (parathyroid hormone): involved in, IEP PMID:23467972
- Scgb1a1 (secretoglobin family 1A member 1): involved in, IEP PMID:11076805
- Ier2 (immediate early response 2): involved in, IDA PMID:17156131
- Col2a1 (collagen type II alpha 1 chain): involved in, IEP PMID:21147086
- Crkl (CRK like proto-oncogene, adaptor protein): acts upstream of or within, ISO
- Kl (Klotho): involved in, IEP PMID:17992255; IEA
- Klb (klotho beta): involved in, IEA

Further genes annotated to more specific terms (89):
- Snai2 (snail family transcriptional repressor 2)
- Fgf20 (fibroblast growth factor 20)
- Ccl5 (C-C motif chemokine ligand 5)
- Ptpn11 (protein tyrosine phosphatase, non-receptor type 11)
- Ccn2 (cellular communication network factor 2)
- Shcbp1 (SHC binding and spindle associated 1)
- Cxcl13 (C-X-C motif chemokine ligand 13)
- Cep57 (centrosomal protein 57)
- Fgf19 (fibroblast growth factor 19)
- Lhx1 (LIM homeobox 1)
- Cd44 (CD44 molecule)
- Hsd3b1 (hydroxy-delta-5-steroid dehydrogenase, 3 beta- and steroid delta-isomerase 1)
- Kif16b (kinesin family member 16B)
- Tbx1 (T-box transcription factor 1)
- Serpine1 (serpin family E member 1)
- Fgf9 (fibroblast growth factor 9)
- Rasa1 (RAS p21 protein activator 1)
- Snca (synuclein alpha)
- Hyal2 (hyaluronidase 2)
- Trim71 (tripartite motif containing 71)
- Cyp11a1 (cytochrome P450, family 11, subfamily a, polypeptide 1)
- Fgfr2 (fibroblast growth factor receptor 2)
- Ctnnb1 (catenin beta 1)
- Fgf3 (fibroblast growth factor 3)
- Frs2 (fibroblast growth factor receptor substrate 2)
- Fgfrl1 (fibroblast growth factor receptor-like 1)
- Fgf7 (fibroblast growth factor 7)
- Flrt2 (fibronectin leucine rich transmembrane protein 2)
- Fgf17 (fibroblast growth factor 17)
- Fgf5 (fibroblast growth factor 5)
- Chrd (chordin)
- Enpp1 (ectonucleotide pyrophosphatase/phosphodiesterase 1)
- Pax6 (paired box 6)
- Fgf23 (fibroblast growth factor 23)
- Fgf8 (fibroblast growth factor 8)
- Runx2 (RUNX family transcription factor 2)
- Postn (periostin)
- Egr3 (early growth response 3)
- Col1a1 (collagen type I alpha 1 chain)
- Eln (elastin)
- Ndnf (neuron-derived neurotrophic factor)
- Ext2 (exostosin glycosyltransferase 2)
- Fgf10 (fibroblast growth factor 10)
- Ift80 (intraflagellar transport 80)
- Star (steroidogenic acute regulatory protein)
- Fgf18 (fibroblast growth factor 18)
- Fgf1 (fibroblast growth factor 1)
- Flrt3 (fibronectin leucine rich transmembrane protein 3)
- Tbx2 (T-box transcription factor 2)
- Nr4a1 (nuclear receptor subfamily 4, group A, member 1)
- Ccl2 (C-C motif chemokine ligand 2)
- Hyal1 (hyaluronidase 1)
- Fat4 (FAT atypical cadherin 4)
- Flrt1 (fibronectin leucine rich transmembrane protein 1)
- Nog (noggin)
- Cps1 (carbamoyl-phosphate synthase 1)
- Ptpn1 (protein tyrosine phosphatase, non-receptor type 1)
- Cyp19a1 (cytochrome P450, family 19, subfamily a, polypeptide 1)
- Zfp36l2 (zinc finger protein 36, C3H type-like 2)
- Gclc (glutamate-cysteine ligase, catalytic subunit)
- Sos1 (SOS Ras/Rac guanine nucleotide exchange factor 1)
- Kdm5b (lysine demethylase 5B)
- Fgfr4 (fibroblast growth factor receptor 4)
- Mir339 (microRNA 339)
- Fgf16 (fibroblast growth factor 16)
- Pdgfra (platelet derived growth factor receptor alpha)
- Myc (MYC proto-oncogene, bHLH transcription factor)
- Dstyk (dual serine/threonine and tyrosine protein kinase)
- Zfp36 (zinc finger protein 36)
- Fgf6 (fibroblast growth factor 6)
- Fgf2 (fibroblast growth factor 2)
- Cdc5l (cell division cycle 5-like)
- Vegfa (vascular endothelial growth factor A)
- Grb2 (growth factor receptor bound protein 2)
- Ndst1 (N-deacetylase and N-sulfotransferase 1)
- Fgfr1 (Fibroblast growth factor receptor 1)
- Ext1 (exostosin glycosyltransferase 1)
- Cripto (cripto, EGF-CFC family member)
- Fgfr3 (fibroblast growth factor receptor 3)
- Rab14 (RAB14, member RAS oncogene family)
- Frs3 (fibroblast growth factor receptor substrate 3)
- Fgf21 (fibroblast growth factor 21)
- Vim (vimentin)
- Iqgap1 (IQ motif containing GTPase activating protein 1)
- Itgb1bp1 (integrin subunit beta 1 binding protein 1)
- Zfp36l1 (zinc finger protein 36, C3H type-like 1)
- Dll4 (delta like canonical Notch ligand 4)
- Fgf4 (fibroblast growth factor 4)
- Gclm (glutamate cysteine ligase, modifier subunit)

Identifier: GO:0071774
Synonyms: response to FGF stimulus; response to fibroblast growth factor stimulus
Parent terms: is a response to growth factor
Child terms with annotated genes: cellular response to fibroblast growth factor stimulus (93)
